Organism: Danio rerio
Source: Alliance of Genome Resources disease annotations
Evidence codes: IEA electronic annotation

Associated genes (1):
- elmod3 (ELMO domain containing 3): implicated via orthology, IEA based on ELMOD3 (Hsa), Elmod3 (Mmu)

Disease: autosomal recessive nonsyndromic deafness 88
An autosomal recessive nonsyndromic deafness that has material basis in mutation in the ELMOD3 gene on chromosome 2p11.
Identifier: DOID:0110533
Synonyms: autosomal recessive deafness 88; AUTOSOMAL RECESSIVE NONSYNDROMIC HEARING LOSS 88; DFNB88
Parent terms: is a autosomal recessive nonsyndromic deafness
